Cell type: Spermatogonial stem cell, Seminal plasma
Species: Mus musculus
Database: CellMarker 2.0
Cell Ontology: CL:0000089
Papers: Staged developmental mapping and X chromosome transcriptional dynamics during mouse spermatogenesis. Nature communications 2019 (PMID 30890697)
Tissue: Seminal plasma
Condition: normal

Marker genes (1):
- Gfra1 (glial cell line derived neurotrophic factor family receptor alpha 1): experiment (PMID 30890697)
